molecular function (GO:0003674) (part 1 of 2)
Homo sapiens, miEAA, GO Annotations indirect mature

microRNAs (2201):
hsa-miR-6836-3p, hsa-miR-6774-5p, hsa-miR-6499-5p, hsa-miR-4735-5p, hsa-miR-6732-3p, hsa-miR-3196, hsa-miR-1205, hsa-miR-939-5p, hsa-miR-1278, hsa-miR-6516-5p, hsa-miR-2276-5p, hsa-miR-4437, hsa-miR-153-3p, hsa-miR-6883-5p, hsa-miR-6769a-5p, hsa-miR-188-5p, hsa-miR-154-5p, hsa-miR-4775, hsa-miR-4684-3p, hsa-miR-7150, hsa-miR-6740-5p, hsa-miR-6783-5p, hsa-miR-575, hsa-let-7e-5p, hsa-miR-25-5p,
hsa-miR-181c-3p, hsa-miR-23a-3p, hsa-miR-3144-3p, hsa-miR-4298, hsa-miR-5580-5p, hsa-miR-30c-1-3p, hsa-miR-8065, hsa-miR-6513-3p, hsa-miR-3918, hsa-miR-4427, hsa-miR-3189-3p, hsa-miR-6815-3p, hsa-miR-5702, hsa-miR-1305, hsa-miR-7-1-3p, hsa-miR-5582-3p, hsa-miR-181a-2-3p, hsa-miR-454-5p, hsa-miR-3192-5p, hsa-miR-501-3p, hsa-miR-4270, hsa-miR-590-3p, hsa-miR-548f-5p, hsa-miR-6853-5p, hsa-miR-3132,
hsa-miR-6752-5p, hsa-miR-663a, hsa-miR-548w, hsa-miR-4520-5p, hsa-miR-670-3p, hsa-miR-510-3p, hsa-miR-6852-5p, hsa-miR-373-5p, hsa-miR-1910-3p, hsa-miR-1286, hsa-miR-659-3p, hsa-miR-512-5p, hsa-miR-200c-3p, hsa-miR-1299, hsa-miR-8082, hsa-miR-516a-3p, hsa-miR-412-3p, hsa-miR-1282, hsa-miR-892c-5p, hsa-miR-1238-3p, hsa-miR-564, hsa-miR-509-3-5p, hsa-miR-4317, hsa-miR-3152-3p, hsa-miR-6793-3p,
hsa-miR-664a-5p, hsa-miR-208b-5p, hsa-miR-520g-3p, hsa-miR-6738-3p, hsa-miR-1251-5p, hsa-miR-4469, hsa-miR-1294, hsa-miR-4633-5p, hsa-miR-6865-5p, hsa-miR-4793-5p, hsa-miR-548bb-5p, hsa-miR-4662a-3p, hsa-miR-6773-3p, hsa-miR-6780b-5p, hsa-miR-6823-5p, hsa-miR-196a-5p, hsa-miR-3621, hsa-miR-486-5p, hsa-miR-6817-3p, hsa-miR-302a-5p, hsa-miR-6829-5p, hsa-let-7g-5p, hsa-miR-6780a-3p, hsa-miR-557, hsa-miR-4709-3p,
hsa-miR-6759-5p, hsa-miR-495-5p, hsa-miR-6800-3p, hsa-miR-5197-3p, hsa-miR-146b-5p, hsa-miR-218-1-3p, hsa-miR-134-3p, hsa-miR-507, hsa-miR-20a-5p, hsa-miR-8052, hsa-miR-499b-3p, hsa-miR-142-3p, hsa-miR-125b-2-3p, hsa-miR-208a-3p, hsa-miR-3927-5p, hsa-miR-4742-5p, hsa-miR-3668, hsa-miR-19b-2-5p, hsa-miR-371a-3p, hsa-miR-6818-3p, hsa-miR-508-3p, hsa-miR-548bb-3p, hsa-miR-1915-3p, hsa-miR-7112-5p, hsa-miR-4695-3p,
hsa-miR-4472, hsa-miR-6728-3p, hsa-miR-6893-3p, hsa-miR-548ar-3p, hsa-miR-509-3p, hsa-miR-200a-3p, hsa-miR-4766-3p, hsa-miR-629-3p, hsa-miR-183-3p, hsa-miR-8089, hsa-miR-7107-5p, hsa-miR-4667-5p, hsa-miR-7706, hsa-miR-520b-3p, hsa-miR-5589-3p, hsa-miR-4482-5p, hsa-miR-154-3p, hsa-miR-544a, hsa-miR-2277-5p, hsa-miR-138-5p, hsa-miR-6760-5p, hsa-miR-4693-3p, hsa-miR-5001-5p, hsa-miR-7849-3p, hsa-miR-513b-5p,
hsa-miR-3689b-3p, hsa-miR-5089-5p, hsa-miR-6768-3p, hsa-miR-1182, hsa-miR-6811-5p, hsa-miR-9500, hsa-miR-4470, hsa-miR-219b-5p, hsa-miR-3685, hsa-miR-4466, hsa-miR-3131, hsa-miR-3118, hsa-miR-7114-5p, hsa-miR-6881-3p, hsa-miR-3606-5p, hsa-miR-4497, hsa-miR-3919, hsa-miR-4493, hsa-miR-6810-5p, hsa-miR-130b-3p, hsa-miR-501-5p, hsa-miR-449b-3p, hsa-miR-5009-3p, hsa-miR-7162-3p, hsa-miR-3664-5p,
hsa-miR-6753-5p, hsa-miR-4791, hsa-miR-4452, hsa-miR-2117, hsa-miR-371b-5p, hsa-miR-4680-5p, hsa-miR-4326, hsa-miR-8060, hsa-miR-5092, hsa-miR-409-3p, hsa-miR-623, hsa-miR-6860, hsa-miR-4423-3p, hsa-miR-3173-5p, hsa-miR-3674, hsa-miR-637, hsa-miR-3160-5p, hsa-miR-1276, hsa-miR-1248, hsa-miR-494-5p, hsa-miR-1287-3p, hsa-miR-6774-3p, hsa-miR-4513, hsa-miR-6804-5p, hsa-miR-3154,
hsa-miR-5585-3p, hsa-miR-5588-5p, hsa-miR-6772-3p, hsa-miR-4640-3p, hsa-miR-4758-3p, hsa-miR-6751-5p, hsa-miR-329-5p, hsa-miR-3692-5p, hsa-miR-545-3p, hsa-miR-3126-5p, hsa-miR-3622a-3p, hsa-miR-2113, hsa-miR-216a-5p, hsa-miR-4299, hsa-miR-4739, hsa-miR-1224-5p, hsa-miR-6727-3p, hsa-miR-548ae-3p, hsa-miR-5010-3p, hsa-miR-6789-5p, hsa-miR-199b-5p, hsa-miR-4647, hsa-miR-4727-3p, hsa-miR-3064-3p, hsa-miR-4747-5p,
hsa-miR-6875-3p, hsa-miR-561-3p, hsa-miR-4649-5p, hsa-miR-3681-5p, hsa-miR-4436a, hsa-miR-3654, hsa-let-7f-1-3p, hsa-miR-4751, hsa-miR-3960, hsa-miR-29b-1-5p, hsa-miR-202-5p, hsa-miR-208a-5p, hsa-miR-153-5p, hsa-miR-1228-3p, hsa-miR-4789-5p, hsa-miR-567, hsa-miR-30b-5p, hsa-miR-665, hsa-miR-548o-3p, hsa-miR-6757-3p, hsa-miR-4273, hsa-miR-450a-5p, hsa-miR-6878-3p, hsa-miR-3065-3p, hsa-miR-4418,
hsa-miR-4426, hsa-miR-520g-5p, hsa-miR-5191, hsa-miR-766-3p, hsa-miR-6792-3p, hsa-miR-2116-5p, hsa-miR-93-5p, hsa-miR-6511b-3p, hsa-miR-4769-5p, hsa-miR-1226-3p, hsa-miR-642b-3p, hsa-miR-4438, hsa-miR-4279, hsa-miR-301a-5p, hsa-miR-198, hsa-miR-6828-5p, hsa-miR-4467, hsa-miR-5190, hsa-miR-6886-3p, hsa-miR-3940-3p, hsa-miR-939-3p, hsa-miR-4508, hsa-miR-4722-3p, hsa-miR-920, hsa-miR-655-3p,
hsa-miR-548t-5p, hsa-miR-3652, hsa-miR-548g-3p, hsa-miR-548ad-5p, hsa-miR-3187-5p, hsa-miR-4286, hsa-miR-512-3p, hsa-miR-6749-3p, hsa-miR-6509-3p, hsa-miR-34a-3p, hsa-miR-4785, hsa-miR-2276-3p, hsa-miR-548c-5p, hsa-miR-8069, hsa-miR-7107-3p, hsa-miR-6806-5p, hsa-miR-584-5p, hsa-miR-98-5p, hsa-miR-4669, hsa-miR-1911-5p, hsa-miR-526b-3p, hsa-miR-4800-5p, hsa-miR-152-3p, hsa-miR-410-5p, hsa-miR-5584-5p,
hsa-miR-6895-3p, hsa-miR-6514-5p, hsa-miR-3679-5p, hsa-miR-6848-5p, hsa-miR-203a-3p, hsa-miR-3911, hsa-miR-3194-3p, hsa-miR-4701-3p, hsa-miR-519d-5p, hsa-miR-365b-3p, hsa-miR-6076, hsa-miR-1283, hsa-miR-3184-5p, hsa-miR-3175, hsa-miR-4451, hsa-miR-1244, hsa-miR-20a-3p, hsa-miR-3651, hsa-miR-141-5p, hsa-miR-1322, hsa-miR-4650-5p, hsa-miR-523-5p, hsa-miR-4430, hsa-miR-551b-5p, hsa-miR-552-3p,
hsa-miR-5004-3p, hsa-miR-761, hsa-miR-3910, hsa-miR-381-3p, hsa-miR-6737-3p, hsa-miR-218-2-3p, hsa-miR-377-5p, hsa-miR-4744, hsa-miR-4649-3p, hsa-miR-634, hsa-miR-3200-5p, hsa-miR-7850-5p, hsa-miR-6756-3p, hsa-miR-29c-3p, hsa-miR-522-5p, hsa-miR-4700-5p, hsa-miR-92a-3p, hsa-miR-2909, hsa-miR-6822-5p, hsa-miR-95-3p, hsa-miR-550a-3-5p, hsa-miR-4643, hsa-miR-3938, hsa-miR-3202, hsa-miR-548ab,
hsa-miR-525-5p, hsa-miR-548ao-3p, hsa-miR-6851-3p, hsa-miR-6728-5p, hsa-miR-4660, hsa-miR-4424, hsa-miR-6727-5p, hsa-miR-922, hsa-miR-1185-2-3p, hsa-miR-513c-5p, hsa-miR-6801-3p, hsa-miR-216a-3p, hsa-miR-3116, hsa-miR-3121-3p, hsa-miR-4741, hsa-miR-6505-5p, hsa-miR-6721-5p, hsa-miR-1304-3p, hsa-miR-6839-3p, hsa-miR-8072, hsa-miR-642b-5p, hsa-miR-302d-3p, hsa-miR-6755-5p, hsa-miR-4709-5p, hsa-miR-3616-3p,
hsa-miR-1269a, hsa-miR-3065-5p, hsa-miR-510-5p, hsa-miR-1260a, hsa-miR-548z, hsa-miR-30a-5p, hsa-miR-7157-5p, hsa-miR-3620-3p, hsa-miR-6765-3p, hsa-miR-1266-5p, hsa-miR-4728-3p, hsa-miR-4685-3p, hsa-miR-4507, hsa-miR-4703-3p, hsa-miR-4458, hsa-miR-4719, hsa-miR-3659, hsa-miR-3178, hsa-miR-6758-3p, hsa-miR-345-3p, hsa-miR-562, hsa-miR-4725-3p, hsa-miR-4433b-5p, hsa-miR-6722-5p, hsa-miR-1285-3p,
hsa-miR-4665-5p, hsa-miR-4797-5p, hsa-miR-4662b, hsa-miR-921, hsa-miR-4678, hsa-let-7g-3p, hsa-miR-518e-3p, hsa-miR-4733-3p, hsa-miR-4495, hsa-miR-181c-5p, hsa-miR-3170, hsa-miR-4756-5p, hsa-miR-2392, hsa-miR-192-5p, hsa-miR-3681-3p, hsa-miR-3146, hsa-miR-6716-5p, hsa-miR-6781-3p, hsa-miR-6802-3p, hsa-miR-5189-5p, hsa-miR-6809-5p, hsa-miR-19b-1-5p, hsa-miR-4328, hsa-miR-5699-5p, hsa-miR-15a-5p,
hsa-miR-422a, hsa-miR-4444, hsa-miR-19a-3p, hsa-miR-4499, hsa-miR-99b-3p, hsa-miR-6751-3p, hsa-miR-556-5p, hsa-miR-29c-5p, hsa-miR-133a-3p, hsa-miR-6849-3p, hsa-miR-330-3p, hsa-miR-1227-3p, hsa-miR-7110-5p, hsa-miR-34c-3p, hsa-miR-3943, hsa-miR-4471, hsa-miR-6827-5p, hsa-miR-876-5p, hsa-miR-4500, hsa-miR-1285-5p, hsa-miR-5090, hsa-miR-548am-5p, hsa-miR-32-3p, hsa-miR-548s, hsa-miR-548at-3p,
hsa-miR-1273h-3p, hsa-miR-4712-5p, hsa-miR-559, hsa-miR-4537, hsa-miR-3926, hsa-miR-6862-5p, hsa-miR-378a-5p, hsa-miR-4308, hsa-miR-6850-3p, hsa-miR-4264, hsa-miR-548l, hsa-miR-4635, hsa-miR-6732-5p, hsa-miR-6090, hsa-miR-7976, hsa-miR-454-3p, hsa-miR-301a-3p, hsa-miR-4477b, hsa-miR-5692b, hsa-miR-616-3p, hsa-miR-95-5p, hsa-miR-16-1-3p, hsa-miR-4778-3p, hsa-miR-4714-5p, hsa-miR-6880-5p,
hsa-miR-3661, hsa-miR-6738-5p, hsa-miR-1234-3p, hsa-miR-223-5p, hsa-miR-5186, hsa-miR-28-3p, hsa-miR-615-5p, hsa-miR-6507-3p, hsa-miR-548aa, hsa-miR-1233-5p, hsa-miR-6791-5p, hsa-miR-106a-3p, hsa-miR-5587-3p, hsa-miR-339-5p, hsa-miR-520a-5p, hsa-miR-6784-5p, hsa-miR-4456, hsa-miR-6768-5p, hsa-miR-539-3p, hsa-miR-129-5p, hsa-miR-101-5p, hsa-miR-143-5p, hsa-miR-3941, hsa-miR-3667-3p, hsa-miR-6789-3p,
hsa-miR-6128, hsa-miR-4687-5p, hsa-miR-3158-3p, hsa-miR-604, hsa-miR-548g-5p, hsa-miR-1295b-3p, hsa-miR-4795-3p, hsa-miR-191-3p, hsa-miR-342-3p, hsa-miR-6838-3p, hsa-miR-3190-3p, hsa-miR-432-3p, hsa-miR-6750-5p, hsa-miR-4707-3p, hsa-miR-7109-5p, hsa-miR-3925-3p, hsa-miR-4726-3p, hsa-miR-1265, hsa-miR-6836-5p, hsa-let-7b-5p, hsa-miR-4251, hsa-miR-4476, hsa-miR-2682-5p, hsa-miR-3198, hsa-miR-221-3p,
hsa-miR-320a-3p, hsa-miR-600, hsa-miR-4267, hsa-miR-328-3p, hsa-miR-1249-5p, hsa-miR-4520-3p, hsa-miR-127-3p, hsa-miR-3133, hsa-miR-450a-2-3p, hsa-miR-1225-3p, hsa-miR-5007-5p, hsa-miR-181b-5p, hsa-miR-548aj-3p, hsa-miR-383-5p, hsa-miR-4314, hsa-miR-3119, hsa-miR-548ay-5p, hsa-miR-7155-5p, hsa-miR-98-3p, hsa-miR-1468-3p, hsa-miR-624-3p, hsa-miR-4783-5p, hsa-miR-1203, hsa-miR-4292, hsa-miR-4715-3p,
hsa-miR-513a-3p, hsa-miR-4762-3p, hsa-miR-3928-5p, hsa-miR-3609, hsa-miR-5698, hsa-miR-6885-5p, hsa-miR-197-5p, hsa-miR-4478, hsa-miR-4779, hsa-miR-1972, hsa-miR-7108-3p, hsa-miR-149-5p, hsa-miR-548ag, hsa-miR-937-5p, hsa-miR-15b-3p, hsa-miR-6739-3p, hsa-miR-6130, hsa-miR-155-5p, hsa-miR-365b-5p, hsa-miR-7153-5p, hsa-miR-758-3p, hsa-let-7a-2-3p, hsa-miR-548ay-3p, hsa-miR-3680-3p, hsa-miR-503-3p,
hsa-miR-373-3p, hsa-miR-892b, hsa-miR-490-5p, hsa-miR-3187-3p, hsa-miR-6073, hsa-miR-423-5p, hsa-miR-16-2-3p, hsa-miR-493-5p, hsa-miR-8078, hsa-miR-5683, hsa-miR-4309, hsa-miR-3692-3p, hsa-miR-4284, hsa-miR-4441, hsa-miR-520f-5p, hsa-miR-4768-5p, hsa-miR-6766-5p, hsa-miR-769-5p, hsa-miR-613, hsa-miR-5682, hsa-miR-5088-3p, hsa-miR-5100, hsa-miR-4431, hsa-miR-27b-5p, hsa-miR-4502,
hsa-miR-3166, hsa-miR-7702, hsa-miR-3942-3p, hsa-miR-4659b-3p, hsa-miR-7975, hsa-miR-30e-5p, hsa-miR-8086, hsa-miR-5696, hsa-miR-4489, hsa-miR-182-3p, hsa-miR-7158-3p, hsa-miR-6734-3p, hsa-miR-515-3p, hsa-miR-497-3p, hsa-miR-33b-5p, hsa-miR-1224-3p, hsa-miR-589-5p, hsa-miR-3126-3p, hsa-miR-3929, hsa-miR-6750-3p, hsa-miR-449c-3p, hsa-miR-4674, hsa-let-7a-5p, hsa-miR-4283, hsa-miR-1229-3p,
hsa-miR-6792-5p, hsa-miR-587, hsa-miR-3689d, hsa-miR-4735-3p, hsa-miR-4307, hsa-miR-548ap-5p, hsa-miR-4487, hsa-miR-328-5p, hsa-miR-8062, hsa-let-7f-2-3p, hsa-miR-1247-3p, hsa-miR-6811-3p, hsa-miR-363-5p, hsa-miR-6512-3p, hsa-miR-3934-5p, hsa-miR-370-5p, hsa-miR-4671-5p, hsa-miR-203a-5p, hsa-miR-6088, hsa-miR-3194-5p, hsa-miR-449b-5p, hsa-miR-4261, hsa-miR-8066, hsa-miR-363-3p, hsa-miR-4276,
hsa-miR-449a, hsa-miR-1-5p, hsa-miR-4659a-3p, hsa-miR-3155b, hsa-miR-6501-3p, hsa-miR-6767-3p, hsa-miR-127-5p, hsa-miR-570-3p, hsa-miR-6077, hsa-miR-661, hsa-miR-644a, hsa-miR-4258, hsa-miR-1295b-5p, hsa-miR-6832-5p, hsa-miR-331-5p, hsa-miR-583, hsa-miR-4435, hsa-miR-92a-1-5p, hsa-miR-4733-5p, hsa-miR-943, hsa-miR-541-5p, hsa-miR-548v, hsa-miR-324-5p, hsa-miR-3148, hsa-miR-6769b-5p,
hsa-miR-6873-3p, hsa-miR-6069, hsa-miR-4474-3p, hsa-miR-302b-5p, hsa-miR-3129-3p, hsa-miR-148a-3p, hsa-miR-4764-5p, hsa-miR-7111-5p, hsa-miR-6867-3p, hsa-miR-6869-5p, hsa-miR-7847-3p, hsa-miR-23a-5p, hsa-miR-6870-5p, hsa-miR-6847-3p, hsa-miR-6763-3p, hsa-miR-4790-3p, hsa-miR-3129-5p, hsa-miR-378b, hsa-miR-374b-5p, hsa-miR-4262, hsa-miR-340-3p, hsa-miR-514b-5p, hsa-miR-4677-3p, hsa-miR-549a-3p, hsa-miR-3945,
hsa-miR-4496, hsa-miR-3163, hsa-miR-7156-5p, hsa-miR-519c-3p, hsa-miR-6819-5p, hsa-miR-4506, hsa-miR-431-5p, hsa-miR-3917, hsa-miR-6894-5p, hsa-miR-3688-3p, hsa-miR-378a-3p, hsa-miR-4446-5p, hsa-miR-146b-3p, hsa-miR-532-3p, hsa-miR-4531, hsa-miR-6880-3p, hsa-miR-1179, hsa-miR-135b-5p, hsa-miR-651-3p, hsa-miR-1185-1-3p, hsa-miR-6890-5p, hsa-miR-2114-5p, hsa-miR-30b-3p, hsa-miR-625-5p, hsa-miR-3151-3p,
hsa-miR-6793-5p, hsa-miR-16-5p, hsa-miR-4745-5p, hsa-miR-3142, hsa-miR-24-1-5p, hsa-miR-6894-3p, hsa-miR-19a-5p, hsa-miR-4668-3p, hsa-miR-4749-5p, hsa-miR-423-3p, hsa-miR-192-3p, hsa-miR-4293, hsa-miR-148a-5p, hsa-miR-526b-5p, hsa-miR-6861-5p, hsa-miR-30d-5p, hsa-miR-1237-3p, hsa-miR-555, hsa-miR-1301-3p, hsa-miR-7152-3p, hsa-miR-936, hsa-miR-580-3p, hsa-miR-4539, hsa-miR-4420, hsa-miR-4689,
hsa-miR-518a-5p, hsa-miR-3973, hsa-miR-6889-3p, hsa-miR-6715b-3p, hsa-miR-1243, hsa-miR-5692c, hsa-miR-378j, hsa-miR-548j-5p, hsa-miR-6808-3p, hsa-miR-1293, hsa-miR-514a-5p, hsa-miR-4540, hsa-miR-346, hsa-miR-1296-3p, hsa-miR-514b-3p, hsa-miR-8063, hsa-miR-4645-5p, hsa-miR-6835-5p, hsa-miR-4746-3p, hsa-miR-3152-5p, hsa-miR-5572, hsa-miR-34a-5p, hsa-miR-3684, hsa-miR-5008-5p, hsa-miR-520c-5p,
hsa-miR-4282, hsa-miR-5003-5p, hsa-miR-942-3p, hsa-miR-4703-5p, hsa-miR-6747-3p, hsa-miR-4329, hsa-miR-3662, hsa-miR-619-5p, hsa-miR-6788-5p, hsa-miR-4656, hsa-miR-1321, hsa-miR-6809-3p, hsa-miR-5685, hsa-miR-548t-3p, hsa-miR-6514-3p, hsa-miR-18a-3p, hsa-miR-5588-3p, hsa-miR-138-2-3p, hsa-miR-384, hsa-miR-4999-5p, hsa-miR-4464, hsa-miR-206, hsa-miR-6859-3p, hsa-miR-511-3p, hsa-miR-376b-5p,
hsa-miR-194-5p, hsa-miR-1183, hsa-miR-6769b-3p, hsa-miR-4802-3p, hsa-miR-641, hsa-miR-4481, hsa-miR-4661-3p, hsa-miR-125a-3p, hsa-miR-6796-3p, hsa-miR-6791-3p, hsa-miR-548ac, hsa-miR-4492, hsa-miR-6825-5p, hsa-miR-4272, hsa-miR-217-5p, hsa-miR-516b-3p, hsa-miR-135a-5p, hsa-miR-4294, hsa-miR-3617-3p, hsa-miR-3664-3p, hsa-miR-4757-5p, hsa-miR-3161, hsa-miR-2682-3p, hsa-miR-619-3p, hsa-miR-2355-5p,
hsa-miR-4774-3p, hsa-miR-642a-5p, hsa-miR-4657, hsa-miR-1262, hsa-miR-1912-3p, hsa-miR-6746-5p, hsa-miR-424-5p, hsa-miR-150-5p, hsa-miR-568, hsa-miR-520a-3p, hsa-miR-298, hsa-miR-548ax, hsa-miR-4457, hsa-miR-548av-3p, hsa-miR-6070, hsa-miR-382-3p, hsa-miR-6884-5p, hsa-miR-611, hsa-miR-578, hsa-miR-323b-5p, hsa-miR-4423-5p, hsa-miR-1277-5p, hsa-miR-4724-3p, hsa-miR-3666, hsa-miR-548aj-5p,
hsa-miR-4776-3p, hsa-miR-3150a-3p, hsa-miR-296-5p, hsa-miR-3135a, hsa-miR-4301, hsa-miR-1229-5p, hsa-miR-1825, hsa-miR-6507-5p, hsa-miR-6502-3p, hsa-miR-517-5p, hsa-miR-6846-3p, hsa-miR-3121-5p, hsa-miR-1252-3p, hsa-miR-6124, hsa-miR-670-5p, hsa-miR-425-3p, hsa-miR-452-3p, hsa-miR-6779-5p, hsa-miR-5586-3p, hsa-miR-34b-3p, hsa-miR-1289, hsa-miR-744-3p, hsa-miR-4422, hsa-miR-7843-5p, hsa-miR-6806-3p,
hsa-miR-4311, hsa-miR-518e-5p, hsa-miR-122-3p, hsa-miR-6798-5p, hsa-miR-6818-5p, hsa-miR-3138, hsa-miR-144-3p, hsa-miR-6508-5p, hsa-miR-6756-5p, hsa-miR-147a, hsa-miR-22-3p, hsa-miR-193a-5p, hsa-miR-4684-5p, hsa-miR-548aw, hsa-miR-649, hsa-miR-6882-3p, hsa-miR-1287-5p, hsa-miR-3686, hsa-miR-3922-3p, hsa-miR-6895-5p, hsa-miR-3678-3p, hsa-miR-202-3p, hsa-miR-149-3p, hsa-miR-5584-3p, hsa-miR-4260,
hsa-miR-1343-3p, hsa-miR-4654, hsa-miR-6831-3p, hsa-miR-497-5p, hsa-miR-8079, hsa-miR-6807-5p, hsa-miR-193b-3p, hsa-miR-5692a, hsa-miR-526a-5p, hsa-miR-181b-2-3p, hsa-miR-4516, hsa-miR-187-5p, hsa-miR-6832-3p, hsa-miR-7978, hsa-miR-577, hsa-miR-450b-5p, hsa-miR-100-5p, hsa-miR-4752, hsa-miR-4322, hsa-miR-498-5p, hsa-miR-605-3p, hsa-miR-1-3p, hsa-miR-6824-5p, hsa-miR-548n, hsa-miR-6081,
hsa-miR-8067, hsa-miR-6786-5p, hsa-miR-187-3p, hsa-miR-6819-3p, hsa-miR-8070, hsa-miR-1323, hsa-miR-4720-3p, hsa-miR-6852-3p, hsa-miR-5193, hsa-miR-6870-3p, hsa-miR-133a-5p, hsa-miR-203b-3p, hsa-miR-548o-5p, hsa-miR-6781-5p, hsa-miR-519b-3p, hsa-miR-548k, hsa-miR-4664-5p, hsa-miR-190a-5p, hsa-miR-548as-5p, hsa-miR-7159-5p, hsa-miR-1827, hsa-miR-495-3p, hsa-miR-130a-5p, hsa-miR-6885-3p, hsa-miR-576-5p,
hsa-miR-548p, hsa-miR-323a-5p, hsa-miR-222-5p, hsa-miR-4763-5p, hsa-miR-130a-3p, hsa-miR-3188, hsa-miR-3074-3p, hsa-miR-29a-5p, hsa-miR-122-5p, hsa-miR-6872-3p, hsa-miR-370-3p, hsa-miR-451b, hsa-miR-942-5p, hsa-miR-362-5p, hsa-miR-4515, hsa-miR-148b-5p, hsa-miR-6813-5p, hsa-miR-6780a-5p, hsa-miR-320e, hsa-miR-548ba, hsa-miR-4634, hsa-miR-7160-5p, hsa-miR-488-3p, hsa-miR-3135b, hsa-miR-219b-3p,
hsa-miR-126-5p, hsa-miR-6858-3p, hsa-miR-128-1-5p, hsa-miR-7843-3p, hsa-miR-6759-3p, hsa-miR-1257, hsa-miR-140-3p, hsa-miR-708-3p, hsa-miR-6736-3p, hsa-miR-4524a-5p, hsa-miR-615-3p, hsa-let-7i-5p, hsa-miR-876-3p, hsa-miR-4687-3p, hsa-miR-6778-3p, hsa-miR-5787, hsa-miR-584-3p, hsa-miR-362-3p, hsa-miR-603, hsa-miR-4306, hsa-miR-3145-5p, hsa-miR-4718, hsa-miR-6837-3p, hsa-miR-6733-3p, hsa-miR-4799-5p,
hsa-miR-617, hsa-miR-299-5p, hsa-miR-9-3p, hsa-miR-3127-5p, hsa-miR-548x-3p, hsa-miR-602, hsa-miR-6134, hsa-miR-6511a-3p, hsa-miR-4795-5p, hsa-miR-3935, hsa-miR-1288-3p, hsa-miR-4253, hsa-miR-4716-3p, hsa-miR-765, hsa-miR-18b-3p, hsa-miR-671-5p, hsa-miR-6758-5p, hsa-miR-4300, hsa-miR-6883-3p, hsa-miR-23b-3p, hsa-miR-4736, hsa-miR-21-5p, hsa-miR-128-2-5p, hsa-miR-543, hsa-miR-5195-5p,
hsa-miR-8054, hsa-miR-513a-5p, hsa-miR-3613-3p, hsa-miR-548u, hsa-miR-425-5p, hsa-miR-4766-5p, hsa-miR-6801-5p, hsa-miR-6865-3p, hsa-miR-378i, hsa-miR-1236-3p, hsa-miR-6746-3p, hsa-miR-6814-5p, hsa-miR-4287, hsa-miR-4256, hsa-miR-1292-5p, hsa-miR-519b-5p, hsa-miR-7852-3p, hsa-miR-6888-5p, hsa-miR-487b-5p, hsa-miR-4455, hsa-miR-4679, hsa-miR-6868-5p, hsa-miR-548c-3p, hsa-miR-6779-3p, hsa-miR-3925-5p,
hsa-miR-212-5p, hsa-miR-4524a-3p, hsa-miR-548e-3p, hsa-miR-6786-3p, hsa-miR-621, hsa-miR-6771-5p, hsa-miR-3658, hsa-miR-6763-5p, hsa-miR-4796-3p, hsa-miR-6720-5p, hsa-miR-200b-3p, hsa-miR-548ah-3p, hsa-miR-4266, hsa-miR-4313, hsa-miR-4690-5p, hsa-miR-3690, hsa-miR-1279, hsa-miR-4793-3p, hsa-miR-374a-5p, hsa-miR-1306-5p, hsa-miR-27b-3p, hsa-miR-4290, hsa-miR-4761-3p, hsa-miR-519a-3p, hsa-miR-1208,
hsa-miR-527, hsa-miR-3928-3p, hsa-miR-6822-3p, hsa-miR-199a-3p, hsa-miR-8076, hsa-miR-4732-3p, hsa-miR-524-5p, hsa-miR-885-3p, hsa-miR-8057, hsa-miR-663b, hsa-miR-450b-3p, hsa-miR-519e-3p, hsa-miR-6794-5p, hsa-miR-6715b-5p, hsa-miR-7110-3p, hsa-miR-4280, hsa-miR-2052, hsa-miR-3606-3p, hsa-miR-711, hsa-miR-26b-5p, hsa-miR-648, hsa-miR-1302, hsa-miR-4798-5p, hsa-miR-6857-5p, hsa-miR-593-5p
